# mitotic recombination

Organism: Mus musculus
Source: Gene Ontology annotations
Aspect: biological process
Evidence codes: IBA biological aspect of ancestor; IEA electronic annotation; ISO sequence orthology

The exchange, reciprocal or nonreciprocal, of genetic material between one DNA molecule and a homologous DNA region that occurs during mitotic cell cycles.

Genes annotated directly (1):
- Ercc1 (excision repair cross-complementing rodent repair deficiency, complementation group 1): involved in, IBA; IEA; ISO

Genes annotated directly: involved in, IBA (6):
Dmc1, Ercc4, Msh2, Msh3, Rad51, Rad52

Further genes annotated to more specific terms (13):
- Brca2 (breast cancer 2, early onset)
- Eme1 (essential meiotic structure-specific endonuclease 1)
- Gen1 (GEN1, Holliday junction 5' flap endonuclease)
- Mus81 (MUS81 structure-specific endonuclease subunit)
- Nsmce2 (NSE2/MMS21 homolog, SMC5-SMC6 complex SUMO ligase)
- Rad50 (RAD50 double strand break repair protein)
- Rad51c (RAD51 paralog C)
- Rad51d (RAD51 paralog D)
- Smc5 (structural maintenance of chromosomes 5)
- Smc6 (structural maintenance of chromosomes 6)
- Tep1 (telomerase associated protein 1)
- Tert (telomerase reverse transcriptase)
- Xrcc3 (X-ray repair complementing 3)

Identifier: GO:0006312
Parent terms: is a DNA recombination
Child terms with annotated genes: telomere maintenance via recombination (13); resolution of mitotic recombination intermediates (4)
